Phenotype: absent hippocampal fimbria
Species: Mus musculus
Database: Mouse Genome Informatics, Mammalian Phenotype annotations of single-gene genotypes
Description: absence of the flattened band of efferent fibers arising from the subiculum and medial border of the hippocampus, which eventually thickens to form the fornix and fibers of the hippocampal commissure
Identifier: MP:0009324
Parent terms: is a abnormal hippocampal fimbria morphology

Genes whose perturbation gives this phenotype (3):
- Lhx5 (LIM homeobox protein 5): Lhx5<tm1Lmgd>/Lhx5<tm1Lmgd> PMID:10325223
- Arx (aristaless related homeobox): Arx<tm1Kki>/Y PMID:12379852
- Htt (huntingtin): Htt<tm1Mem>/Htt<tm7Mem> PMID:9398841
